Organism: Danio rerio
Source: Gene Ontology annotations
Aspect: biological process
Evidence codes: IGI genetic interaction

Genes annotated directly (1):
- plxna4 (plexin A4): acts upstream of or within, IGI with ZFIN:ZDB-GENO-060825-3 PMID:15229183

GO term: axonal defasciculation
Separation of axons away from a bundle of axons known as a fascicle.
Identifier: GO:0007414
Parent terms: is a neuron recognition; part of axon development
